Vps4-vta1 complex (VSP4C)
Drosophila melanogaster, FlyBase gene groups

Identifier: FBgg0000043
Parent terms: subgroup of Endosomal sorting complexes required for transport (ESCRT)

Members (2):
- Vta1 (Vesicle trafficking 1)
- Vps4 (Vacuolar protein sorting 4)
